Organism: Canis lupus familiaris
Source: Gene Ontology annotations
Aspect: biological process
Evidence codes: IEA electronic annotation

Genes annotated directly (1):
- NPR2 (natriuretic peptide receptor 2): involved in, IEA

Further genes annotated to more specific terms (17):
NPPC, GUCY2D, A0A8I3NGE7, PDE5A, A0A8I3PT58, GUCY2C, GUCY2F, NPPB, PDE9A, GUCY1A1, PDE2A, NPPA, A0A8I3NAZ1, GUCY1B1, NPR1, GUCY1A2, A0A8I3PI79

GO term: cGMP metabolic process
The chemical reactions and pathways involving cyclic GMP, guanosine 3',5'-phosphate.
Identifier: GO:0046068
Synonyms: cGMP metabolism
Parent terms: is a purine ribonucleotide metabolic process; is a cyclic purine nucleotide metabolic process
Child terms with annotated genes: cGMP biosynthetic process (14); cGMP catabolic process (4)
